Organism: Rattus norvegicus
Source: SMPDB, Enrichment Map gene sets
Note: members projected from human orthologs

Genes (19):
Aldoa, Bpgm, Eno1, Fbp1, G6pc1, Galm, Gpi, Hk2, Mdh2, Mpc1, Pank1, Pc, Pck1, Pgam2, Pgm1, Slc25a11, Slc2a2, Slc37a4, Tpi1l2

Pathway: Glycogen Storage Disease Type 1A (GSD1A) or Von Gierke Disease
Identifier: SMP0000374
